Organism: Arabidopsis thaliana
Source: Gene Ontology annotations
Aspect: biological process
Evidence codes: IBA biological aspect of ancestor; IMP mutant phenotype

Genes annotated directly (1):
- RSW10 (Ribose 5-phosphate isomerase, type A protein): acts upstream of or within, IMP PMID:17059404

Genes annotated directly: involved in, IBA (9):
- AT4G29570 (Cytidine/deoxycytidylate deaminase family protein)
- AT4G29580 (Cytidine/deoxycytidylate deaminase family protein)
- AT4G29600 (Cytidine/deoxycytidylate deaminase family protein)
- AT4G29610 (Cytidine/deoxycytidylate deaminase family protein)
- AT4G29620 (Cytidine/deoxycytidylate deaminase family protein)
- AT4G29630 (Cytidine/deoxycytidylate deaminase family protein)
- AT4G29640 (Cytidine/deoxycytidylate deaminase family protein)
- AT4G29650 (Cytidine/deoxycytidylate deaminase family protein)
- CDA1 (cytidine deaminase 1)

GO term: uridine biosynthetic process
The chemical reactions and pathways resulting in the formation of uridine, uracil riboside, a ribonucleoside very widely distributed but occurring almost entirely as phosphoric esters in ribonucleotides and ribonucleic acids.
Identifier: GO:0046109
Synonyms: uridine anabolism; uridine biosynthesis; uridine formation; uridine synthesis
Parent terms: is a uridine metabolic process; is a pyrimidine ribonucleoside biosynthetic process
